Organism: Homo sapiens
Source: GenCC gene-disease validity submissions

Genes (1):
- PCDH12 (protocadherin 12): strong (autosomal recessive, Ambry Genetics); strong (autosomal recessive, Labcorp Genetics (formerly Invitae)) PMID:27164683 PMID:28804758; definitive (autosomal recessive, G2P) PMID:27164683 PMID:28804758; strong (autosomal recessive, PanelApp Australia) PMID:27164683 PMID:30178464

Disease: diencephalic-mesencephalic junction dysplasia syndrome 1
Identifier: MONDO:0009625
